Disease: Nasopharyngeal Neoplasms
Species: Homo sapiens
Database: Rat Genome Database disease ontology annotations
Description: Tumors or cancer of the NASOPHARYNX.
Identifier: DOID:9005207
Synonyms: Nasopharyngeal Neoplasm; nasopharynx neoplasm; nasopharynx neoplasms
Parent terms: is a Pharyngeal Neoplasms; is a nasopharyngeal disease
Child terms with annotated genes: nasopharynx carcinoma (68)
Evidence codes: EXP inferred from experiment; IAGP association of genotype and phenotype; IEA electronic annotation; IEP expression pattern

Genes annotated directly (11):
- CCND1 (cyclin D1): onset, IAGP PMID:18355450
- CTPS1 (CTP synthase 1): IEP PMID:19302751
- CYP2A6 (cytochrome P450 family 2 subfamily A member 6): EXP from CTD PMID:16377082
- EDNRA (endothelin receptor type A): EXP from CTD PMID:17032313
- EGFR (epidermal growth factor receptor): EXP from CTD PMID:21786012
- MECOM (MDS1 and EVI1 complex locus): EXP from CTD PMID:20512145
- MMP2 (matrix metallopeptidase 2): EXP from CTD PMID:17607721
- RASSF2 (Ras association domain family member 2): EXP from CTD PMID:17013896
- TNFRSF19 (TNF receptor superfamily member 19): EXP from CTD PMID:20512145
- TP53 (tumor protein p53): IEA from GAD PMID:15118671
- WIF1 (Wnt inhibitory factor 1): EXP from CTD PMID:17384664

Further genes annotated to more specific terms (67):
- ARID1A (AT-rich interaction domain 1A)
- ATM (ATM serine/threonine kinase)
- ATR (ATR checkpoint kinase)
- BCL2 (BCL2 apoptosis regulator)
- BRAF (B-Raf proto-oncogene, serine/threonine kinase)
- BRCA1 (BRCA1 DNA repair associated)
- BTK (Bruton tyrosine kinase)
- CALR (calreticulin)
- CCND2 (cyclin D2)
- CD163 (CD163 molecule)
- CHRNA5 (cholinergic receptor nicotinic alpha 5 subunit)
- CLPTM1L (CLPTM1 like)
- CR2 (complement C3d receptor 2)
- CSF1R (colony stimulating factor 1 receptor)
- CXCR4 (C-X-C motif chemokine receptor 4)
- CYP2E1 (cytochrome P450 family 2 subfamily E member 1)
- DAB2IP (DAB2 interacting protein)
- DDR2 (discoidin domain receptor tyrosine kinase 2)
- EFNB2 (ephrin B2)
- EP300 (EP300 lysine acetyltransferase)
- ERBB3 (erb-b2 receptor tyrosine kinase 3)
- EZH2 (enhancer of zeste 2 polycomb repressive complex 2 subunit)
- FGFR4 (fibroblast growth factor receptor 4)
- FLT1 (fms related receptor tyrosine kinase 1)
- FOSL2 (FOS like 2, AP-1 transcription factor subunit)
- FUBP1 (far upstream element binding protein 1)
- GPX1 (glutathione peroxidase 1)
- GRIN2A (glutamate ionotropic receptor NMDA type subunit 2A)
- GSTM1 (glutathione S-transferase mu 1)
- JAK2 (Janus kinase 2)
- KDM3A (lysine demethylase 3A)
- KDR (kinase insert domain receptor)
- KMT2C (lysine methyltransferase 2C)
- KMT2D (lysine methyltransferase 2D)
- MAP2K4 (mitogen-activated protein kinase kinase 4)
- MAPK14 (mitogen-activated protein kinase 14)
- MICA (MHC class I polypeptide-related sequence A)
- MIR132 (microRNA 132)
- MIR154 (microRNA 154)
- MIR196A2 (microRNA 196a-2)
- MIR222 (microRNA 222)
- MIR31 (microRNA 31)
- MIR423 (microRNA 423)
- MST1R (macrophage stimulating 1 receptor)
- MUC5B (mucin 5B, oligomeric mucus/gel-forming)
- NOS2 (nitric oxide synthase 2)
- NOS3 (nitric oxide synthase 3)
- PIK3CA (phosphatidylinositol-4,5-bisphosphate 3-kinase catalytic subunit alpha)
- PPIA (peptidylprolyl isomerase A)
- RAC1 (Rac family small GTPase 1)
- RAD52 (RAD52 DNA repair protein)
- SMARCA4 (SWI/SNF related BAF chromatin remodeling complex subunit ATPase 4)
- SNRPD1 (small nuclear ribonucleoprotein D1 polypeptide)
- SNRPE (small nuclear ribonucleoprotein polypeptide E)
- SNRPF (small nuclear ribonucleoprotein polypeptide F)
- SNRPG (small nuclear ribonucleoprotein polypeptide G)
- SPEN (spen family transcriptional repressor)
- SRC (SRC proto-oncogene, non-receptor tyrosine kinase)
- STAT3 (signal transducer and activator of transcription 3)
- TERT (telomerase reverse transcriptase)
- TET2 (tet methylcytosine dioxygenase 2)
- TNFAIP3 (TNF alpha induced protein 3)
- TRPA1 (transient receptor potential cation channel subfamily A member 1)
- VEGFA (vascular endothelial growth factor A)
- WRAP53 (WD repeat containing antisense to TP53)
- XPC (XPC complex subunit, DNA damage recognition and repair factor)
- XRCC1 (X-ray repair cross complementing 1)
